Gene set: Cellular Ependymoma
Species: Homo sapiens
Database: Harmonizome dataset DisGeNET Gene-Disease Associations
Link: https://www.disgenet.org/browser/0/1/0/C1384403
Set type: disease
Association: gene-disease associations curated from genetic association studies
Measurement: genetic association by data aggregation from genome-wide association and other genetic association studies

Genes (7):
BCL7C, EPHB2, EPO, GDNF, RAB3A, RTBDN, ZNF668
